Organism: Mus musculus
Source: MSigDB 2026.2.Mm, GO molecular function

Members (7):
- Ckb (creatine kinase, brain)
- Ckm (creatine kinase, muscle)
- Ckmt1 (creatine kinase, mitochondrial 1, ubiquitous)
- Ckmt2 (creatine kinase, mitochondrial 2)
- Map4k4 (mitogen-activated protein kinase kinase kinase kinase 4)
- Nme1 (NME/NM23 nucleoside diphosphate kinase 1)
- Nme2 (NME/NM23 nucleoside diphosphate kinase 2)

Gene list: GOMF_PHOSPHOTRANSFERASE_ACTIVITY_NITROGENOUS_GROUP_AS_ACCEPTOR
phosphotransferase activity, nitrogenous group as acceptor
Exact source: GO:0016775
